ZNF852 (zinc finger protein 852)
Homo sapiens, ChEA3 tissue library, breast

Content: genes co-expressed with the factor in samples of this tissue

Co-expressed genes (300):
MTCO1P44, RP11-414H17.2, RP13-60P5.2, RP11-564C4.4, AC138517.5, GAPDHP56, CTB-162E12.1, DEFB129, RP11-281B1.2, RP13-238N7.2, RP11-325K19.6, SRSF9P1, BCRP6, COX6CP5, RARRES2P6, HSPD1P15, RP11-111E14.2, RAX, RPA2P1, AP000593.6, MTND2P19, RPL7AP69, VN1R11P, CTB-78O21.1, RP11-565H13.3,
KCTD15, RP3-435K13.1, MTND1P27, RP11-666A20.3, OR5B21, UBALD2, RP11-108N13.1, IGKV3-25, BUD31P2, ALG3P1, CTD-2319I12.3, RP3-445O10.1, SALL4P7, PRAMEF2, IGKV2-26, POM121L12, PGBD4P4, OR4A48P, RP11-432N13.2, SIX6, RP11-241M13.2, DEFB125, MAS1LP2, SGO1P2, DBIP1,
RP1-232L24.1, DUSP29, RP11-40B20.1, NECAP1P1, RP11-641C17.3, PSMD7P1, AC007041.2, RP11-638L3.2, COX6CP1, OCM, RP11-163O19.3, IFNA22P, RP11-511B7.1, OR52X1P, GUSBP10, NDUFS6P1, PLA2G3, RP11-1021O19.2, AL121657.4, RP11-688H10.1, RP11-175P19.2, MORF4L1P5, OR8G7P, MED28P4, HOXA3,
RP11-313I2.13, RP11-646J21.7, OR1N1, C6orf118, RPL21P103, AC245015.1, A4GNT, FAM86MP, RPS3AP30, KLF1, RP11-768G7.1, RPL32P33, RP11-57B24.2, API5P2, SETP22, RP4-791K14.2, MTCO3P42, KRTAP1-1, SAMM50P1, RP11-212J19.1, IGKV2D-26, RP1-76C18.1, OR7E26P, RPS26P5, MIOX,
RPL29P22, GUSBP6, RP11-497J7.2, ATG4AP1, IGKV3D-25, KYNUP3, HNRNPA3P3, PGAM1P13, ZNF705A, NELL1, TIMD4, LINC02914, OOSP1P1, LCMT1, AC104306.4, OR8H1, SNRPGP14, ADAM7, SPATA31D3, KRT25, KRT18P46, PBOV1, ERN1, SEPHS1P4, RP11-19H6.1,
VPS35L, RP11-665C16.1, LRRC71, AC007386.3, MRPS5P4, PSMA6P4, RPL22P18, MYCLP1, AKAIN1, TEDDM1, AC013474.4, AC017079.3, RP11-310A13.2, RP11-8P13.1, RP11-386B13.1, RP11-404F10.6, REXO1L5P, FAM86B1, DNAJA4, FAM201B, PRAMEF1, UBBP2, CTC-448F2.6, SPACA5B, TRBV6-6,
MC2R, RP11-215D10.1, IPO8P1, PRTG, PPP1R3A, RP11-1148O4.1, ELOCP19, AC090453.1, AC133644.3, NDUFAF4P3, RP11-641C17.1, SIGLEC21P, RP11-42O15.2, RP4-654C18.1, PRAMEF14, GS1-259H13.7, KCNJ5-AS1, CFAP100, AC007875.2, TRAV21, LCE1C, TRIM42, CYP4F35P, PDE4DIPP1, UBA7,
ADAM20P2, RP11-157D18.2, OR4A47, LINC03042, THNSL1, CTD-2262B20.1, CELA3A, DRG1, REC114, MARK3P1, UGT2B25P, THAP12P6, OR2V1, RP11-274B18.3, RP1-249H1.3, TUSC2, TBC1D10A, B4GALT7, RP11-459D22.1, RP11-122C5.2, CFAP20DC, OR52M2P, ZNF622, TINAG, TEKT3,
IGLL1, NDUFB4P6, RP11-145E5.5, KRT8P40, CHRNA2, CTXN2, RP11-793H13.12, OR4C4P, SPANXN2, KCNH7, RP11-432M8.8, RPL34P26, SLC25A52, RP11-313I2.5, ZNF165, BMP15, NUBPL, TRIM77, SLC25A1P4, RP11-514O12.4, DCTN2, BEND7, KCNA3, RP11-603B24.6, CHMP1B,
CTD-2647E9.1, RP11-613M10.9, OR8S1, AC109631.1, DAND5, AC004066.2, RP11-522B15.6, RPL30P4, SAP18, AC005300.5, OR4A9P, RP11-511H9.3, GRID2IP, TRGV1, BRI3BPP1, RP11-420K14.6, TIMM44, RPL37P6, IGLL3P, RP11-261B23.2, AP3M1, POU1F1, NIFK, OR51H1, SPACA5,
SLC14A2, PSAT1P2, OLAH, STK32A, RP11-241F15.5, OR4F17, ASB1, STX1B, RP11-1396O13.13, CNBD2, GPR65, RP4-581F12.1, KANSL1L, TSPYL3, TPI1P1, CDK8, RP11-133K1.1, EIF5AP2, CDX4, LETM1, EIF4BP9, GS1-124K5.2, RP6-127F18.2, KYNUP1, OR4N1P,
AC118758.1, ZG16, RP1-217P22.2, FHAD1, EPHX3, TMEM150B, ICOS, SLC19A4P, GTF2H2C, ST8SIA5, RP11-262H14.5, AC098826.4, PPP1R36, OSTCP5, RP11-493L12.6, PTPRO, TMIGD2, PDE12, RP11-54C4.2, HUS1B, GAS2L2, GABRA5, LAMB4, PARP8, RP11-1223D19.1
